Organism: Homo sapiens
Source: Harmonizome dataset DisGeNET Gene-Disease Associations
Set type: disease
Association: gene-disease associations curated from genetic association studies
Measurement: genetic association by data aggregation from genome-wide association and other genetic association studies

Genes (254):
CD274, SHH, FOXH1, AGGF1, LEP, KRIT1, PNPLA6, XIAP, TNF, GDF2, PTPN1, SIX3, PTPA, GATA6, TMEM127, ATF4, LRIT1, TAC1, MAP2K2, EMCN, BMPR1A, AKT3, ID1, CPLX1, GNA11,
TRIM13, VHL, IL18R1, MMP3, FYRD1, IL6, DISP1, TCIRG1, TSC1, AGT, DIPK1A, PIK3CB, THBD, SERPINF1, CIZ1, AIF1, TSC2, TSPO, SDHC, CASR, HOXD13, IGF2, VEGFC, LIFR, MT-CYB,
MKI67, LYVE1, EPHB2, TMEM94, BCL2, BTK, THSD1, MUC5AC, IFNA2, RET, PPARG, CCL2, CTSA, TAL1, MTMR14, VIM, FOS, DKK3, HSD17B2, PORCN, FOLH1, PRKAR1A, VHLL, MYF6, GLI2,
JAG1, PIGF, ANGPT1, CYP26C1, ELANE, GNAQ, CIB2, PROM1, GNA14, ZMYM2, RIT1, BAX, CDKN1C, GFI1, MAPK1, CD34, MEN1, ANTXR1, HRAS, SHCBP1, TPSD1, HIF1A, KAT6A, SEC23B, DPM1,
LEMD3, PTEN, SDHD, MIB1, SETD2, TNFSF15, PKD1, SIRT1, PTCH1, STAT3, PHIP, BRAF, RYR1, POU3F3, GNPTAB, PIK3CG, TGFB1, MPL, AKT1, PCNA, PDE5A, ANGPT2, RNF213, PDPN, SLC2A1,
ZIC2, NTRK1, KIF1B, FGF8, THY1, RPL5, FGFRL1, LETM1, PAM, WT1, HMGA1, TPD52, CLU, MMP1, COL18A1, IL18, JAK2, ARID1B, NODAL, CNTNAP1, TALDO1, NELFA, TP53, YAP1, FOXO1,
ANG, ADAR, CASP3, CDON, PNPLA2, PAX8, IFNG, NOTCH3, TBL1XR1, NRP2, MTM1, IDH1, MMP2, FABP4, SRP54, ROCK2, LRSAM1, C1GALT1C1, CXADR, MYC, ARR3, MTOR, NR1I3, GPC6, IGF2R,
PDCD10, GDNF, FKBP11, NOS3, CCM2, SUFU, MAX, NOTCH1, NRAS, FLT1, CD14, FOXA2, ERVW-1, FLT4, ACTB, KLLN, NPY, ERG, SMAD4, TFAP2A, CHRM3, IDH2, CDKN2A, CTBP1, ACVRL1,
NPM1, PAPLN, KRAS, KDR, TIMP2, TEK, FGF2, CCND1, SPG7, IL1B, PIK3CA, IGF1, TET2, NDRG1, MAP2K1, PTK2B, VEGFA, MAG, ITGB1, CRIPTO, SCLY, GSDMD, AQP1, PTPRC, DNM2,
THBS1, CALR, NDC80, VPS51, SDHB, DUSP5, HOMER1, FOSB, BIN1, IGFBP3, MMP9, PIK3CD, SOX18, GAS1, PECAM1, ENG, DLL1, KDM6B, EBI3, HMGB1, NSD2, HOXD10, KRT7, TGIF1, CASP1,
DKK1, FGFR1, CXCL8, GATA1

Set: Hemangioma
A cell type benign neoplasm that has_physical_basis_in endothelial cells that line blood vessels and is characterised by increased number of normal or abnormal vessels filled with blood. (Human Disease Ontology, DOID_255)
Link: https://www.disgenet.org/browser/0/1/0/C0685201
